# Recurrent Neisseria infections due to factor D deficiency ORPHA:169467

Organism: Homo sapiens
Source: Enrichr library Orphanet Augmented 2021
Set type: genes associated with a disease
Resource: http://www.orphadata.org/

Genes (101):
- FCGR2A (Fc gamma receptor IIa)
- CEACAM4 (CEA cell adhesion molecule 4)
- LGALS12 (galectin 12)
- RILP (Rab interacting lysosomal protein)
- LILRA2 (leukocyte immunoglobulin like receptor A2)
- CCR1 (C-C motif chemokine receptor 1)
- CIMAP1B (ciliary microtubule associated protein 1B)
- CTSG (cathepsin G)
- MS4A7 (membrane spanning 4-domains A7)
- S100A9 (S100 calcium binding protein A9)
- RNASE6 (ribonuclease A family member 6)
- BLVRB (biliverdin reductase B)
- LILRB2 (leukocyte immunoglobulin like receptor B2)
- CSTA (cystatin A)
- CD14 (CD14 molecule)
- CD300C (CD300c molecule)
- NCF4 (neutrophil cytosolic factor 4)
- MNDA (myeloid cell nuclear differentiation antigen)
- C5AR1 (complement C5a receptor 1)
- IFI30 (IFI30 lysosomal thiol reductase)
- MS4A14 (membrane spanning 4-domains A14)
- MARCO (macrophage receptor with collagenous structure)
- LILRB5 (leukocyte immunoglobulin like receptor B5)
- S100A12 (S100 calcium binding protein A12)
- MS4A6A (membrane spanning 4-domains A6A)
- MCEMP1 (mast cell expressed membrane protein 1)
- SIRPD (signal regulatory protein delta)
- TYROBP (transmembrane immune signaling adaptor TYROBP)
- FGR (FGR proto-oncogene, Src family tyrosine kinase)
- LILRB3 (leukocyte immunoglobulin like receptor B3)
- SLC11A1 (solute carrier family 11 member 1)
- SLC8B1 (solute carrier family 8 member B1)
- TNFAIP2 (TNF alpha induced protein 2)
- HK3 (hexokinase 3)
- CFD (complement factor D)
- HCAR2 (hydroxycarboxylic acid receptor 2)
- P2RX1 (purinergic receptor P2X 1)
- PILRA (paired immunoglobin like type 2 receptor alpha)
- NCF1B (neutrophil cytosolic factor 1B (pseudogene))
- NFAM1 (NFAT activating protein with ITAM motif 1)
- SIGLEC1 (sialic acid binding Ig like lectin 1)
- TMEM150B (transmembrane protein 150B)
- CEACAM3 (CEA cell adhesion molecule 3)
- TREM1 (triggering receptor expressed on myeloid cells 1)
- LILRA6 (leukocyte immunoglobulin like receptor A6)
- CD300LF (CD300 molecule like family member f)
- ADAP2 (ArfGAP with dual PH domains 2)
- APOBR (apolipoprotein B receptor)
- LRRC25 (leucine rich repeat containing 25)
- S100A8 (S100 calcium binding protein A8)
- ELANE (elastase, neutrophil expressed)
- CLEC12A (C-type lectin domain family 12 member A)
- RNASE2 (ribonuclease A family member 2)
- RAB44 (RAB44, member RAS oncogene family)
- TLR8 (toll like receptor 8)
- CFP (complement factor properdin)
- CEBPB (CCAAT enhancer binding protein beta)
- SIGLEC7 (sialic acid binding Ig like lectin 7)
- VSIR (V-set immunoregulatory receptor)
- CEBPA (CCAAT enhancer binding protein alpha)
- HLX (H2.0 like homeobox)
- ADGRE3 (adhesion G protein-coupled receptor E3)
- FPR1 (formyl peptide receptor 1)
- FOLR2 (folate receptor beta)
- SECTM1 (secreted and transmembrane 1)
- FPR2 (formyl peptide receptor 2)
- ITGAM (integrin subunit alpha M)
- FCGR3B (Fc gamma receptor IIIb)
- SIRPB2 (signal regulatory protein beta 2)
- FGL2 (fibrinogen like 2)
- HCK (HCK proto-oncogene, Src family tyrosine kinase)
- OSCAR (osteoclast associated Ig-like receptor)
- NCF1C (neutrophil cytosolic factor 1C (pseudogene))
- RASGRP4 (RAS guanyl releasing protein 4)
- FCER1A (Fc epsilon receptor Ia)
- S100A4 (S100 calcium binding protein A4)
- LILRA3 (leukocyte immunoglobulin like receptor A3)
- MPEG1 (macrophage expressed 1)
- SPI1 (Spi-1 proto-oncogene)
- DPEP2 (dipeptidase 2)
- SIGLEC9 (sialic acid binding Ig like lectin 9)
- CEBPD (CCAAT enhancer binding protein delta)
- TIFAB (TIFA inhibitor)
- LILRA5 (leukocyte immunoglobulin like receptor A5)
- SLC49A3 (solute carrier family 49 member 3)
- RETN (resistin)
- TYMP (thymidine phosphorylase)
- LILRA1 (leukocyte immunoglobulin like receptor A1)
- SIGLEC5 (sialic acid binding Ig like lectin 5)
- CSF2RA (colony stimulating factor 2 receptor subunit alpha)
- CSF3R (colony stimulating factor 3 receptor)
- MYO1F (myosin IF)
- CD33 (CD33 molecule)
- CD300LB (CD300 molecule like family member b)
- MS4A4A (membrane spanning 4-domains A4A)
- CLEC10A (C-type lectin domain containing 10A)
- CD36 (CD36 molecule (CD36 blood group))
- FCER1G (Fc epsilon receptor Ig)
- FCN1 (ficolin 1)
- C19orf38 (chromosome 19 open reading frame 38)
- LYZ (lysozyme)
